Organism: Bos taurus
Source: Gene Ontology annotations
Aspect: biological process
Evidence codes: IEA electronic annotation; ISS sequence or structural similarity

Genes annotated directly (4):
- MOV10 (Mov10 RNA helicase): involved in, ISS; IEA
- C18H19orf84 (chromosome 18 C19orf84 homolog): involved in, IEA
- ASZ1 (ankyrin repeat, SAM and basic leucine zipper domain containing 1): involved in, IEA; ISS
- SIRT7 (sirtuin 7): involved in, ISS

Further genes annotated to more specific terms (15):
- DDX4 (DEAD-box helicase 4)
- DNMT3A (DNA methyltransferase 3 alpha)
- DNMT3L (DNA methyltransferase 3 like)
- FKBP6 (FKBP prolyl isomerase family member 6 (inactive))
- MORC2 (MORC family CW-type zinc finger 2)
- PIWIL1 (piwi like RNA-mediated gene silencing 1)
- PIWIL2 (piwi like RNA-mediated gene silencing 2)
- SETDB1 (SET domain bifurcated histone lysine methyltransferase 1)
- SMYD5 (SMYD family member 5)
- SPOCD1 (SPOC domain containing 1)
- TASOR (transcription activation suppressor)
- TDRD5 (tudor domain containing 5)
- TDRD9 (tudor domain containing 9)
- TNRC18 (trinucleotide repeat containing 18)
- TUT4 (terminal uridylyl transferase 4)

GO term: transposable element silencing
Any process that decreases the frequency, rate or extent of transposable element expression. Includes both DNA transposons and retrotransposons.
Identifier: GO:0010526
Synonyms: negative regulation of transposition, RNA-mediated
Parent terms: is a negative regulation of gene expression
Regulates: negatively regulates retrotransposition
Child terms with annotated genes: transposable element silencing by heterochromatin formation (15); transposable element silencing by mRNA destabilization (3)
